Leukotriene biosynthesis
Homo sapiens, Human Protein Atlas

Genes (7):
ALOX5, ALOX5AP, GGT5, LTA4H, LTC4S, MGST2, PLA2G4A
